# DNA nucleotidylexotransferase activity

Organism: Rattus norvegicus
Source: Gene Ontology annotations
Aspect: molecular function
Evidence codes: IBA biological aspect of ancestor; IEA electronic annotation; ISO sequence orthology

Catalysis of the reaction: deoxynucleoside triphosphate + DNA(n) = diphosphate + DNA(n+1); template-independent extension of the 3'-end of a DNA strand by one nucleotide at a time.

Genes annotated directly (1):
- Dntt (DNA nucleotidylexotransferase): enables, IEA; IBA; ISO

Identifier: GO:0003912
Parent terms: is a DNA polymerase activity
